# Cytoplasmic translation release factors (TLNF-CRF)

Organism: Drosophila melanogaster
Source: FlyBase gene groups

Members (2):
- eRF1 (eukaryotic translation release factor 1)
- eRF3 (eukaryotic translation release factor 3)

Identifier: FBgg0000575
Parent terms: subgroup of Cytoplasmic translation factors (TLNF-C)
